Organism: Sus scrofa
Source: miEAA, miRBase Seed family mature

microRNAs (1):
ssc-miR-371-5p

microRNA set: CUCAAAC
